GO term: pteridine-containing compound metabolic process
Species: Candida albicans SC5314
Database: Gene Ontology annotations
Description: The chemical reactions and pathways involving any compound containing pteridine (pyrazino(2,3-dipyrimidine)), e.g. pteroic acid, xanthopterin and folic acid.
Identifier: GO:0042558
Synonyms: pteridine and derivative metabolic process; pteridine and derivative metabolism; pteridine-containing compound metabolism
Parent terms: is a metabolic process
Child terms with annotated genes: folic acid-containing compound metabolic process (12); pteridine-containing compound biosynthetic process (13); tetrahydrobiopterin metabolic process (2)
Aspect: biological process
Evidence codes: IEA electronic annotation

Genes annotated directly (1):
- FOL1 (trifunctional dihydropteroate synthetase/dihydrohydroxymethylpterin pyrophosphokinase/dihydroneopterin aldolase): acts upstream of or within, IEA

Further genes annotated to more specific terms (12):
CAALFM_C102020WA, CAALFM_C204380CA, CAALFM_C210460CA, CAALFM_C504720CA, CAALFM_C701280CA, DFR1, MET13, MIS11, MIS12, PHHB, SHM1, SHM2
